microRNA set: Clk1
Species: Mus musculus
Database: miEAA, miRTarBase mature

microRNAs (4):
mmu-miR-15a-5p, mmu-miR-190a-5p, mmu-miR-26a-5p, mmu-miR-297a-5p
